axon extension
Mus musculus, Gene Ontology annotations

Long distance growth of a single axon process involved in cellular development.

Identifier: GO:0048675
Synonyms: axon extension involved in development
Parent terms: is a neuron projection extension; part of axonogenesis
Child terms with annotated genes: axon extension involved in regeneration (1); axon extension involved in axon guidance (9)
Aspect: biological process
Evidence codes: IBA biological aspect of ancestor; IDA direct assay; IEA electronic annotation; IGI genetic interaction; IMP mutant phenotype; ISO sequence orthology; ISS sequence or structural similarity

Genes annotated directly (33):
- Auts2 (autism susceptibility candidate 2): involved in, IMP PMID:25533347
- Bdnf (brain derived neurotrophic factor): acts upstream of or within, IDA PMID:24035762
- C9orf72 (C9orf72, member of C9orf72-SMCR8 complex): involved in, IMP PMID:27723745; IBA; IEA; ISO
- Cttn (cortactin): involved in, ISO
- Cyfip1 (cytoplasmic FMR1 interacting protein 1): involved in, ISS; IEA; ISO
- Dclk1 (doublecortin-like kinase 1): acts upstream of or within, IGI with Dcx PMID:16387638 | involved in, IBA
- Dcx (doublecortin): acts upstream of or within, IGI with Dclk1 PMID:16387638
- Dvl1 (dishevelled segment polarity protein 1): acts upstream of or within, IDA PMID:18716223
- Edn1 (endothelin 1): involved in, IDA (occurs in sympathetic neuron) PMID:18401410
- Edn2 (endothelin 2): involved in, IDA (occurs in sympathetic neuron) PMID:18401410
- Edn3 (endothelin 3): involved in, IDA (occurs in sympathetic neuron) PMID:18401410
- Ednra (endothelin receptor type A): involved in, IMP (occurs in sympathetic neuron) PMID:18401410
- Itgb1 (integrin beta 1 (fibronectin receptor beta)): acts upstream of or within, IGI with Sema7a (occurs in main olfactory bulb) PMID:12879062; IMP (occurs in main olfactory bulb) PMID:12879062
- Lhx2 (LIM homeobox protein 2): acts upstream of or within, IDA PMID:21857657
- Map1b (microtubule-associated protein 1B): acts upstream of or within, IMP (occurs in CNS neuron (sensu Vertebrata); occurs in hippocampus) PMID:16536727
- Mapt (microtubule-associated protein tau): acts upstream of or within, IMP (occurs in CNS neuron (sensu Vertebrata); occurs in hippocampus) PMID:11891784; IMP (occurs in CNS neuron (sensu Vertebrata); occurs in hippocampus) PMID:16536727; IMP (occurs in CNS neuron (sensu Vertebrata); occurs in hippocampus) PMID:20338169
- Mir124a-1 (microRNA 124a-1): acts upstream of or within, IGI with Mir124a-2 PMID:21857657
- Mir124a-2 (microRNA 124a-2): acts upstream of or within, IGI with Mir124a-1 PMID:21857657
- Ndn (necdin, MAGE family member): acts upstream of or within, IMP (occurs in neuron; occurs in diaphragm) PMID:15972963
- Nlgn3 (neuroligin 3): involved in, ISS; ISO
- Pou4f2 (POU domain, class 4, transcription factor 2): acts upstream of or within, IGI with Pou4f3 (occurs in retinal ganglion cell; occurs in retina) PMID:11807038
- Pou4f3 (POU domain, class 4, transcription factor 3): acts upstream of or within, IGI with Pou4f2 (occurs in retinal ganglion cell; occurs in retina) PMID:11807038
- Raph1 (Ras association (RalGDS/AF-6) and pleckstrin homology domains 1): acts upstream of or within, IMP (occurs in CNS neuron (sensu Vertebrata); occurs in hippocampus) PMID:20417104
- Sema5a (sema domain, seven thrombospondin repeats (type 1 and type 1-like), transmembrane domain (TM) and short cytoplasmic domain, (semaphorin) 5A): acts upstream of or within, IGI with Sema5b (occurs in type 3 cone bipolar cell (sensu Mus)) PMID:21835343 | involved in, IBA; IEA
- Sema5b (sema domain, seven thrombospondin repeats (type 1 and type 1-like), transmembrane domain (TM) and short cytoplasmic domain, (semaphorin) 5B): acts upstream of or within, IGI with Sema5a (occurs in type 3 cone bipolar cell (sensu Mus)) PMID:21835343 | involved in, IBA; IEA
- Sema7a (sema domain, immunoglobulin domain (Ig), and GPI membrane anchor, (semaphorin) 7A): acts upstream of or within, IDA (occurs in main olfactory bulb) PMID:12879062; IGI with Itgb1 (occurs in main olfactory bulb) PMID:12879062; IMP (occurs in main olfactory bulb) PMID:12879062
- Slc9a6 (solute carrier family 9 (sodium/hydrogen exchanger), member 6): acts upstream of or within, ISO PMID:24035762
- Spg11 (SPG11, spatacsin vesicle trafficking associated): acts upstream of or within, IMP (occurs in cerebral cortex neuron) PMID:24794856
- Ssna1 (SS nuclear autoantigen 1): involved in, IMP PMID:30250060; ISS; IBA; IEA; 1 more
- Ulk1 (unc-51 like kinase 1): acts upstream of or within, IMP (occurs in sensory neuron; occurs in dorsal root ganglion) PMID:17389358 | involved in, IBA; IEA
- Ulk2 (unc-51 like kinase 2): acts upstream of or within, IMP (occurs in sensory neuron; occurs in dorsal root ganglion) PMID:17389358 | involved in, IBA; IEA
- Usp9x (ubiquitin specific peptidase 9, X chromosome): acts upstream of or within, IMP PMID:23861879 | involved in, IMP PMID:24607389; ISO
- Vcl (vinculin): acts upstream of or within, IGI with Srf (occurs in hippocampal neuron) PMID:24623780; IGI with Gsk3b (occurs in hippocampal neuron) PMID:24623780

Further genes annotated to more specific terms (10):
- Alcam (activated leukocyte cell adhesion molecule)
- Lamb2 (laminin, beta 2)
- Nrp1 (neuropilin 1)
- Nrp2 (neuropilin 2)
- Sema3a (sema domain, immunoglobulin domain (Ig), short basic domain, secreted, (semaphorin) 3A)
- Sema3f (sema domain, immunoglobulin domain (Ig), short basic domain, secreted, (semaphorin) 3F)
- Slit1 (slit guidance ligand 1)
- Slit2 (slit guidance ligand 2)
- Slit3 (slit guidance ligand 3)
- Smo (smoothened, frizzled class receptor)
